Organism: Homo sapiens
Source: ChEA3 tissue library, liver
Content: genes co-expressed with the factor in samples of this tissue

Co-expressed genes (300):
EPS15, FNIP1, ATP11B, USP32, PIKFYVE, XPO4, RICTOR, LIN54, RAPGEF2, USP24, MORC3, USP15, RIF1, HIPK1, FOXN2, RBM15, RANBP2, VCPIP1, CHD1, BMP2K, ZNF451, SENP6, DCP2, STRN, RLIM,
PPIP5K2, CLCN3, SMC5, DDX6, UBR1, PTAR1, SMCHD1, NBAS, NAA15, SMARCA5, YOD1, MTREX, OPA1, GAPVD1, VPS13C, NUP153, CEP192, HAUS6, CPEB4, RBM27, LCOR, PICALM, ERBIN, GAB1, PCF11,
BRCA2, RAPGEF6, ZGRF1, ALS2, H1-4, NUP58, PHF6, LRBA, PDS5A, TBC1D23, DYRK1A, TRIM33, VPS13A, ACAP2, H2BC27P, HLTF, NPAT, WAPL, H1-3, DPRXP1, DCUN1D1, IREB2, EPB41, OSBPL8, LTN1,
TFRC, TMPO, ABCE1, PSME4, ATAD2B, TAFA2, JARID2, DMXL1, DHX15, TAS2R64P, MFHAS1, SACK1A, H1-5, CCP110, TPP2, DHX9, RNF169, PANK3, IFNK, DPY19L2P1, WRN, STXBP5, ZNF175, H2BC14, TANC1,
ATM, SMARCAD1, KNL1, AGFG1, LBR, TRIP12, H1-2, CDC27, ASCC3, ZNF24, MAPK14, CCNT1, RB1CC1, FRYL, RP11-506H20.2, JAK2, H2AC21, RP11-474L11.5, H4C5, GPR52, ANK1, CLTC, KLHL15, ATP7A, PPP1R12A,
H2BC9, BTRC, SCAF8, RP4-814D15.1, ZNF850, AMMECR1, REST, KBTBD8, NUDT4, AFF1, AFG2A, PPP6R3, MMS22L, SIGLEC6, ZBTB34, ICE2, TMED8, EIF4EP1, GPCPD1, SYCP2L, SPTA1, RHAG, USP9X, ARMC8, AQR,
SETX, RP11-575G13.2, ITGA4, RP3-425C14.6, TAF4B, SGMS1, CPSF2, CFAP77, SPTB, RP11-549L6.2, ATP6V0A2, SLC25A37, MATR3, KIT, MKLN1, ZNF551, FUBP1, CLASP2, MIB1, CARNMT1, SLC25A21, FBXO5, ZBTB11, CENPC, NUP50,
RP11-454L9.2, GCSAML, SRSF10, ASIC4, MFAP3, SAMSN1, MOB1B, DENND4A, SPN, BIRC6, IL9R, RP13-228J13.6, KCNH2, WSCD2, CEP295, USP38, ETF1, MAK16, LXN, APC, MDN1, CEP97, WNK3, PLCG2, AP4E1,
RFESD, RP11-631M21.7, CLCN4, RYBP, TASOR, H4C11, POLQ, SDHCP3, TRIM67, RP11-712B9.6, ZNF207, PHF3, RNF144A, SNRPGP18, XK, QTRT1P1, DNAJC6, NUDT21, CENPE, RP11-10L12.2, ZNF148, RB1, CRYBA4, RSL24D1P8, G3BP1,
ZBTB44, PRG2, G2E3, MIS18BP1, SOFU1, USP37, CTD-2381F24.1, SP4, RP11-177N22.2, EIF3A, IARS1, H2AC18, SEPTIN14P12, VWA5A, TOPORS, PCM1, RO60, PDIK1L, H2AC20, CHUK, TAL1, KLF3, HEATR1, UBR3, H2BC26,
TRPM7, KIDINS220, NAA25, AC005477.1, ZNF8-ERVK3-1, AGPAT5, PLK4, ASPM, DICER1, WDR7, AC002543.2, SUZ12, H3C11, TMX2P1, GTF3C3, HBBP1, DCAF13P3, ZNF518B, ZNF460, ZDHHC17, GAD1, CD36, H3C4, TGS1, TAS2R50,
PRG3, DDX21, GCM2, KDM5A, ADNP2, DDX18P5, RP11-673D15.9, SCYL2, SP3, KATNBL1P3, RP11-432B6.1, NRSN1, INTS2, HPGDS, TAS2R19, USP34, ABRAXAS1, KIF18A, ERFE, RP11-107K17.2, PIP5K1B, BRWD3, FBXO34, ZNF507, PRR14L

Transcription factor: BACH1 (BTB domain and CNC homolog 1)
